# FLUPHENAZINE

Organism: Homo sapiens
Source: DSigDB
Evidence: PubChem bioassay activity

Targets (12):
- CBX1 (chromobox 1): Potency 0.006 uM
- CYP1A2 (cytochrome P450 family 1 subfamily A member 2)
- CYP2D6 (cytochrome P450 family 2 subfamily D member 6 (gene/pseudogene)): Potency 0.631 uM; Potency 1.2589 uM
- DRD1 (dopamine receptor D1): Potency 0.4467 uM
- EHMT2 (euchromatic histone lysine methyltransferase 2): Potency 11.2202 uM
- HTR2A (5-hydroxytryptamine receptor 2A)
- HTR6 (5-hydroxytryptamine receptor 6)
- HTR7 (5-hydroxytryptamine receptor 7)
- STK33 (serine/threonine kinase 33)
- TDP1 (tyrosyl-DNA phosphodiesterase 1): Potency 5.3091 uM; Potency 6.6838 uM
- TP53 (tumor protein p53): Potency 12.5893 uM
- USP1 (ubiquitin specific peptidase 1): Potency 56.2341 uM
